microRNA set: barbed-end actin filament capping (GO:0051016)
Species: Homo sapiens
Database: miEAA, GO Annotations indirect mature

microRNAs (567):
hsa-let-7b-5p, hsa-let-7e-5p, hsa-miR-1-3p, hsa-miR-101-3p, hsa-miR-103a-3p, hsa-miR-103b, hsa-miR-106a-5p, hsa-miR-106b-5p, hsa-miR-107, hsa-miR-1185-1-3p, hsa-miR-1185-2-3p, hsa-miR-1193, hsa-miR-1202, hsa-miR-1206, hsa-miR-1226-5p, hsa-miR-1234-3p, hsa-miR-1237-3p, hsa-miR-124-3p, hsa-miR-1248, hsa-miR-1249-5p, hsa-miR-1252-3p, hsa-miR-126-3p, hsa-miR-1264, hsa-miR-1266-5p, hsa-miR-1267,
hsa-miR-127-5p, hsa-miR-1272, hsa-miR-1273h-5p, hsa-miR-1277-3p, hsa-miR-1277-5p, hsa-miR-128-3p, hsa-miR-1285-3p, hsa-miR-129-5p, hsa-miR-1290, hsa-miR-1292-3p, hsa-miR-1293, hsa-miR-1297, hsa-miR-1301-3p, hsa-miR-1303, hsa-miR-1304-3p, hsa-miR-1304-5p, hsa-miR-1307-3p, hsa-miR-130a-5p, hsa-miR-130b-3p, hsa-miR-1322, hsa-miR-1323, hsa-miR-135a-5p, hsa-miR-135b-5p, hsa-miR-136-5p, hsa-miR-140-3p,
hsa-miR-142-3p, hsa-miR-142-5p, hsa-miR-143-5p, hsa-miR-145-5p, hsa-miR-147a, hsa-miR-147b-3p, hsa-miR-149-3p, hsa-miR-150-5p, hsa-miR-1538, hsa-miR-155-5p, hsa-miR-15a-5p, hsa-miR-15b-5p, hsa-miR-16-5p, hsa-miR-17-5p, hsa-miR-181a-5p, hsa-miR-181b-5p, hsa-miR-181c-5p, hsa-miR-181d-5p, hsa-miR-182-3p, hsa-miR-1827, hsa-miR-183-5p, hsa-miR-185-5p, hsa-miR-186-3p, hsa-miR-18a-3p, hsa-miR-18a-5p,
hsa-miR-18b-5p, hsa-miR-1909-3p, hsa-miR-1909-5p, hsa-miR-190a-3p, hsa-miR-1915-5p, hsa-miR-192-5p, hsa-miR-193b-3p, hsa-miR-193b-5p, hsa-miR-194-5p, hsa-miR-195-5p, hsa-miR-196a-3p, hsa-miR-1976, hsa-miR-203a-5p, hsa-miR-2054, hsa-miR-206, hsa-miR-208a-5p, hsa-miR-208b-5p, hsa-miR-20a-5p, hsa-miR-20b-5p, hsa-miR-211-3p, hsa-miR-2110, hsa-miR-212-5p, hsa-miR-214-3p, hsa-miR-215-5p, hsa-miR-216a-3p,
hsa-miR-216b-3p, hsa-miR-218-5p, hsa-miR-219b-3p, hsa-miR-221-3p, hsa-miR-222-5p, hsa-miR-223-3p, hsa-miR-223-5p, hsa-miR-224-3p, hsa-miR-2355-5p, hsa-miR-23a-3p, hsa-miR-23b-3p, hsa-miR-23c, hsa-miR-24-3p, hsa-miR-25-3p, hsa-miR-26a-5p, hsa-miR-26b-5p, hsa-miR-27a-3p, hsa-miR-27a-5p, hsa-miR-27b-3p, hsa-miR-296-3p, hsa-miR-298, hsa-miR-302a-3p, hsa-miR-302b-3p, hsa-miR-302c-3p, hsa-miR-302d-3p,
hsa-miR-302e, hsa-miR-302f, hsa-miR-3074-3p, hsa-miR-3074-5p, hsa-miR-30a-5p, hsa-miR-30b-3p, hsa-miR-30b-5p, hsa-miR-30c-1-3p, hsa-miR-30c-2-3p, hsa-miR-30c-5p, hsa-miR-30d-5p, hsa-miR-30e-5p, hsa-miR-3116, hsa-miR-3126-5p, hsa-miR-3143, hsa-miR-3150a-3p, hsa-miR-3150b-3p, hsa-miR-3151-3p, hsa-miR-3152-3p, hsa-miR-3158-5p, hsa-miR-3162-3p, hsa-miR-3163, hsa-miR-3167, hsa-miR-3170, hsa-miR-3187-5p,
hsa-miR-3192-3p, hsa-miR-3194-3p, hsa-miR-3194-5p, hsa-miR-3199, hsa-miR-32-3p, hsa-miR-32-5p, hsa-miR-3200-3p, hsa-miR-3202, hsa-miR-320a-3p, hsa-miR-320b, hsa-miR-320c, hsa-miR-320d, hsa-miR-320e, hsa-miR-323a-5p, hsa-miR-324-3p, hsa-miR-325, hsa-miR-328-5p, hsa-miR-329-3p, hsa-miR-330-3p, hsa-miR-331-3p, hsa-miR-335-5p, hsa-miR-33b-3p, hsa-miR-34a-5p, hsa-miR-3529-5p, hsa-miR-3606-3p,
hsa-miR-3612, hsa-miR-3613-3p, hsa-miR-3614-3p, hsa-miR-3619-3p, hsa-miR-362-3p, hsa-miR-363-3p, hsa-miR-3646, hsa-miR-365a-5p, hsa-miR-365b-5p, hsa-miR-367-3p, hsa-miR-367-5p, hsa-miR-3672, hsa-miR-3681-3p, hsa-miR-3681-5p, hsa-miR-3682-3p, hsa-miR-3685, hsa-miR-3688-5p, hsa-miR-3689a-3p, hsa-miR-3689b-3p, hsa-miR-3689c, hsa-miR-369-3p, hsa-miR-371a-3p, hsa-miR-371b-3p, hsa-miR-372-3p, hsa-miR-373-3p,
hsa-miR-374a-5p, hsa-miR-374b-3p, hsa-miR-374b-5p, hsa-miR-377-3p, hsa-miR-379-3p, hsa-miR-379-5p, hsa-miR-380-3p, hsa-miR-383-5p, hsa-miR-384, hsa-miR-3911, hsa-miR-3912-5p, hsa-miR-3919, hsa-miR-3934-5p, hsa-miR-3935, hsa-miR-3941, hsa-miR-3944-5p, hsa-miR-3972, hsa-miR-3977, hsa-miR-410-3p, hsa-miR-411-3p, hsa-miR-423-3p, hsa-miR-424-5p, hsa-miR-4257, hsa-miR-4260, hsa-miR-4262,
hsa-miR-4263, hsa-miR-4269, hsa-miR-4270, hsa-miR-4271, hsa-miR-4274, hsa-miR-4279, hsa-miR-4280, hsa-miR-4284, hsa-miR-4306, hsa-miR-4312, hsa-miR-432-3p, hsa-miR-4325, hsa-miR-4422, hsa-miR-4423-5p, hsa-miR-4429, hsa-miR-4434, hsa-miR-4438, hsa-miR-4441, hsa-miR-4443, hsa-miR-4446-5p, hsa-miR-4451, hsa-miR-4465, hsa-miR-4468, hsa-miR-4473, hsa-miR-448,
hsa-miR-4483, hsa-miR-4495, hsa-miR-450a-2-3p, hsa-miR-4510, hsa-miR-4516, hsa-miR-4517, hsa-miR-4518, hsa-miR-4519, hsa-miR-4524a-3p, hsa-miR-4524a-5p, hsa-miR-4524b-5p, hsa-miR-4533, hsa-miR-4534, hsa-miR-4633-5p, hsa-miR-4635, hsa-miR-4638-5p, hsa-miR-4644, hsa-miR-4650-3p, hsa-miR-4671-3p, hsa-miR-4684-5p, hsa-miR-4691-3p, hsa-miR-4691-5p, hsa-miR-4695-5p, hsa-miR-4698, hsa-miR-4699-3p,
hsa-miR-4722-3p, hsa-miR-4722-5p, hsa-miR-4724-3p, hsa-miR-4725-3p, hsa-miR-4728-5p, hsa-miR-4731-5p, hsa-miR-4733-3p, hsa-miR-4734, hsa-miR-4735-3p, hsa-miR-4735-5p, hsa-miR-4740-3p, hsa-miR-4745-3p, hsa-miR-4747-5p, hsa-miR-4755-5p, hsa-miR-4760-5p, hsa-miR-4762-3p, hsa-miR-4766-5p, hsa-miR-4769-3p, hsa-miR-4772-3p, hsa-miR-4776-3p, hsa-miR-4779, hsa-miR-4784, hsa-miR-4789-3p, hsa-miR-4789-5p, hsa-miR-4793-5p,
hsa-miR-4797-5p, hsa-miR-483-5p, hsa-miR-484, hsa-miR-488-3p, hsa-miR-491-3p, hsa-miR-497-3p, hsa-miR-497-5p, hsa-miR-498-5p, hsa-miR-5002-5p, hsa-miR-5004-3p, hsa-miR-5006-3p, hsa-miR-5006-5p, hsa-miR-5007-5p, hsa-miR-5009-3p, hsa-miR-5011-5p, hsa-miR-503-5p, hsa-miR-5047, hsa-miR-5089-5p, hsa-miR-511-3p, hsa-miR-512-3p, hsa-miR-513a-3p, hsa-miR-513a-5p, hsa-miR-513c-3p, hsa-miR-515-3p, hsa-miR-5189-5p,
hsa-miR-5196-5p, hsa-miR-519d-3p, hsa-miR-519e-3p, hsa-miR-520a-3p, hsa-miR-520b-3p, hsa-miR-520c-3p, hsa-miR-520d-3p, hsa-miR-520e-3p, hsa-miR-520f-3p, hsa-miR-520f-5p, hsa-miR-520g-3p, hsa-miR-520h, hsa-miR-522-3p, hsa-miR-526b-3p, hsa-miR-532-5p, hsa-miR-541-3p, hsa-miR-543, hsa-miR-548a-3p, hsa-miR-548a-5p, hsa-miR-548ab, hsa-miR-548ac, hsa-miR-548ad-3p, hsa-miR-548ad-5p, hsa-miR-548ae-3p, hsa-miR-548ae-5p,
hsa-miR-548ah-3p, hsa-miR-548aj-3p, hsa-miR-548ak, hsa-miR-548am-3p, hsa-miR-548am-5p, hsa-miR-548an, hsa-miR-548ap-5p, hsa-miR-548aq-3p, hsa-miR-548aq-5p, hsa-miR-548ar-3p, hsa-miR-548ar-5p, hsa-miR-548as-5p, hsa-miR-548at-5p, hsa-miR-548au-5p, hsa-miR-548av-5p, hsa-miR-548ay-5p, hsa-miR-548az-3p, hsa-miR-548b-5p, hsa-miR-548bb-3p, hsa-miR-548bb-5p, hsa-miR-548c-5p, hsa-miR-548d-3p, hsa-miR-548d-5p, hsa-miR-548e-3p, hsa-miR-548f-3p,
hsa-miR-548h-3p, hsa-miR-548h-5p, hsa-miR-548i, hsa-miR-548j-3p, hsa-miR-548j-5p, hsa-miR-548k, hsa-miR-548l, hsa-miR-548n, hsa-miR-548o-3p, hsa-miR-548o-5p, hsa-miR-548w, hsa-miR-548x-3p, hsa-miR-548y, hsa-miR-548z, hsa-miR-552-5p, hsa-miR-556-3p, hsa-miR-5572, hsa-miR-558, hsa-miR-5582-3p, hsa-miR-5582-5p, hsa-miR-5583-3p, hsa-miR-5589-3p, hsa-miR-5589-5p, hsa-miR-559, hsa-miR-5590-3p,
hsa-miR-5590-5p, hsa-miR-561-3p, hsa-miR-5680, hsa-miR-5681a, hsa-miR-5683, hsa-miR-5691, hsa-miR-5692b, hsa-miR-5692c, hsa-miR-5694, hsa-miR-5703, hsa-miR-574-5p, hsa-miR-576-3p, hsa-miR-576-5p, hsa-miR-577, hsa-miR-582-5p, hsa-miR-584-3p, hsa-miR-589-3p, hsa-miR-591, hsa-miR-593-3p, hsa-miR-603, hsa-miR-605-5p, hsa-miR-606, hsa-miR-6073, hsa-miR-6081, hsa-miR-612,
hsa-miR-6127, hsa-miR-6129, hsa-miR-613, hsa-miR-6130, hsa-miR-6132, hsa-miR-6133, hsa-miR-615-3p, hsa-miR-619-5p, hsa-miR-624-3p, hsa-miR-627-3p, hsa-miR-644a, hsa-miR-646, hsa-miR-650, hsa-miR-6501-5p, hsa-miR-6504-3p, hsa-miR-6506-5p, hsa-miR-6512-3p, hsa-miR-6514-5p, hsa-miR-6515-5p, hsa-miR-6516-3p, hsa-miR-652-3p, hsa-miR-654-5p, hsa-miR-660-3p, hsa-miR-661, hsa-miR-670-3p,
hsa-miR-6715a-3p, hsa-miR-6715b-5p, hsa-miR-6716-5p, hsa-miR-6720-3p, hsa-miR-6720-5p, hsa-miR-6722-3p, hsa-miR-6727-3p, hsa-miR-6728-3p, hsa-miR-6730-5p, hsa-miR-6731-5p, hsa-miR-6734-5p, hsa-miR-6741-3p, hsa-miR-6741-5p, hsa-miR-6743-3p, hsa-miR-6747-3p, hsa-miR-6748-5p, hsa-miR-6749-3p, hsa-miR-6753-5p, hsa-miR-6754-5p, hsa-miR-6758-5p, hsa-miR-6760-5p, hsa-miR-6763-5p, hsa-miR-6769a-5p, hsa-miR-6769b-5p, hsa-miR-6770-5p,
hsa-miR-6778-3p, hsa-miR-6779-5p, hsa-miR-6780a-5p, hsa-miR-6780b-5p, hsa-miR-6785-5p, hsa-miR-6788-5p, hsa-miR-6792-3p, hsa-miR-6797-5p, hsa-miR-6799-5p, hsa-miR-6805-3p, hsa-miR-6807-5p, hsa-miR-6808-5p, hsa-miR-6810-5p, hsa-miR-6813-3p, hsa-miR-6817-5p, hsa-miR-6823-5p, hsa-miR-6825-5p, hsa-miR-6828-3p, hsa-miR-6832-5p, hsa-miR-6834-5p, hsa-miR-6835-3p, hsa-miR-6836-5p, hsa-miR-6838-5p, hsa-miR-6843-3p, hsa-miR-6847-5p,
hsa-miR-6848-3p, hsa-miR-6849-3p, hsa-miR-6849-5p, hsa-miR-6853-3p, hsa-miR-6855-5p, hsa-miR-6856-5p, hsa-miR-6857-5p, hsa-miR-6860, hsa-miR-6864-3p, hsa-miR-6867-5p, hsa-miR-6868-3p, hsa-miR-6873-5p, hsa-miR-6875-5p, hsa-miR-6878-3p, hsa-miR-6878-5p, hsa-miR-6883-3p, hsa-miR-6883-5p, hsa-miR-6884-3p, hsa-miR-6885-3p, hsa-miR-6885-5p, hsa-miR-6890-3p, hsa-miR-6893-5p, hsa-miR-7-5p, hsa-miR-7106-5p, hsa-miR-7107-5p,
hsa-miR-7151-3p, hsa-miR-7151-5p, hsa-miR-7152-5p, hsa-miR-7155-5p, hsa-miR-7156-3p, hsa-miR-744-3p, hsa-miR-7515, hsa-miR-765, hsa-miR-766-5p, hsa-miR-767-3p, hsa-miR-7843-3p, hsa-miR-7849-3p, hsa-miR-7852-3p, hsa-miR-7977, hsa-miR-802, hsa-miR-8052, hsa-miR-8054, hsa-miR-8055, hsa-miR-8061, hsa-miR-8062, hsa-miR-8076, hsa-miR-8080, hsa-miR-8082, hsa-miR-8085, hsa-miR-8485,
hsa-miR-876-5p, hsa-miR-887-5p, hsa-miR-889-5p, hsa-miR-891a-3p, hsa-miR-892c-5p, hsa-miR-9-3p, hsa-miR-9-5p, hsa-miR-92a-2-5p, hsa-miR-92a-3p, hsa-miR-92b-3p, hsa-miR-93-5p, hsa-miR-937-5p, hsa-miR-939-3p, hsa-miR-940, hsa-miR-942-5p, hsa-miR-9500, hsa-miR-96-5p
